Transcription factor: TIGD2 (tigger transposable element derived 2)
Species: Homo sapiens
Database: ChEA3 tissue library, circulatory
Content: genes co-expressed with the factor in samples of this tissue

Co-expressed genes (300):
LMAN1, XPOT, JRKL, COPB2, P4HA1, CALU, NUDT12, CCDC136, TPST1, BIVM-ERCC5, IFT70A, ACO1, AGA, ATP2C1, SLC39A6, ITGB1, GOLGA5, JKAMP, EXT2, FKBP9, SLC35B3, TMEM117, FAP, RP11-111K18.1, TUSC3,
ARL1, IFT70B, TWF1, PIGCP1, BBS7, DNAI3, PIGK, PANX1, ADAM9, COL5A2, IKBIP, NARS1, MAGEF1, GPX8, RP11-611L7.2, ERLEC1, TBL2, ZNF311, UST, TGFBI, RAB3GAP1, KCTD16, ZNF625-ZNF20, ATRN, MAP3K7,
EPRS1, PGRMC1, LIMA1, BBS12, PRSS12, IARS1, DPP4, RMND1, PRPF18, SLC30A5, RP11-27I1.4, GOPC, IFNWP19, TTC8, USP40, SMIM10L2B, SEC23A, ADH5, FGF2, POGLUT2, GLT8D1, PLOD2, STRADB, OPN1SW, CCDC89,
OLFML3, USO1, SPTLC1, TMED10, MINPP1, SIPA1L1, AC090094.1, ARSI, FAM218A, GARS1, AVEN, TIMMDC1, ROBO1, ZSCAN23, GPC6, STAMBP, IFNA13, UGGT1, PJA1, ERLIN2, RP11-397J20.1, ANTXR2, ENTPD7, SLC30A9, ADO,
NSFP1, AP3B1, YIPF5, RWDD4, HSD17B6, ERCC8, LAMC1, SUCLG2, ANGPT1, CA12, MCFD2, TPM4, DIPK1A, PGM3, URI1, ZKSCAN8P1, BBS9, CPOX, GFM2, MME, PTK7, TPBG, MSANTD4, DEPDC7, RAB10,
RAD23B, MANBA, TMEM263, ASPH, RAB23, SGCE, TCEAL8, RRAS2, DARS1, NDFIP2, FAM114A1, LARP6, KLHL5, SLC25A43, ARFIP1, ITFG1, SNX24, ATP6AP2, PARN, MPZL1, PRKCI, IARS2, RNF20, LPAR1, RPS6KC1,
DNAJC1, GPR176, KDELR3, ALDH1L2, MLEC, IFT57, REXO2, KYAT3, MMADHC, AP4E1, COL1A2, METAP1, PRKD1, TIGD6, UGGT2, BEND3P1, SEMA3C, GSPT2, ZNF491, ELMOD2, TIMM8AP1, TOMM70, VTI1B, LRRC17, SCFD1,
HDLBP, NPY4R2, MAP1A, P4HA2, ANXA5, VPS41, OAT, FZD7, SLC2A10, NUDT11, TM9SF2, SLC13A3, PAPPA, SLC9A7, COL12A1, BNIP3, MOSPD1, HEPH, DZIP1, SV2A, SLC1A1, FAM3C2P, PTGFR, IMPACT, TRPA1,
SCG5, TRIM37, STT3B, TXNRD3, PTGES, C10orf90, DDR2, FBN1, CPS1, COL3A1, KIFBP, SCRN3, NBR1, ALDH9A1, ARHGEF25, CDH2, DCAF6, UBXN8, HSPA13, CARS1, ADAMTS6, SPIN3, PABPC5, NPR3, HLCS,
EIF3EP1, WIPI1, ARCN1, PTPN11, RP11-210N13.1, FERRY3, RIDA, PIERCE2, FRMD6, MYO1B, ZNF287, COL16A1, AZI2, DHX32, B3GNT9, HS3ST3A1, SUCO, GLT8D2, C8orf48, CLDN12, NSF, TMEM87B, ABCC4, SLC9D1, FKBP10,
GBE1, OSTC, LURAP1L, AL109923.1, GLIPR1, RP11-453E17.3, TRIM32, SEL1L, SRP54, TVP23B, NPTN, RPSAP41, DNAJC25, FST, ATMIN, ZNF343, DDX50, UROS, ALDH18A1, CDKL4, TMED7-TICAM2, GREM1, COMMD3-BMI1, EXTL2, UBFD1,
CXCL6, TRIM61, PIGV, GORAB, IFTAP, GNAI1, RP11-266K4.1, PCDHGB5, UGP2, ANKMY2, KIFAP3, MAGED4B, BAMBI, GALNT12, ARFGAP3, CDK15, GNG10, CPSF3, LOXL3, THNSL1, ACOX2, TM6SF2, LGALS3BP, MSC, PPIB
